Fever
Mus musculus, Rat Genome Database disease ontology annotations

An abnormal elevation of body temperature, usually as a result of a pathologic process.

Identifier: DOID:9000972
Synonyms: Fevers; Pyrexia; Pyrexias
Parent terms: is a Body Temperature Changes
Child terms with annotated genes: autoinflammatory disease (147); cold-induced sweating syndrome (4); immunodeficiency 108 (1); sideroblastic anemia with B-cell immunodeficiency, periodic fevers, and developmental delay (1); PFAPA syndrome (1); Autoinflammation with Episodic Fever and Lymphadenopathy (1); Fever of Unknown Origin (1); Periodic Fever, Menstrual Cycle-Dependent (1)
Evidence codes: EXP inferred from experiment; IDA direct assay; IMP mutant phenotype; ISO sequence orthology

Genes annotated directly (84):
- A2m (alpha-2-macroglobulin): ISO PMID:2460123
- Adam17 (a disintegrin and metallopeptidase domain 17): ISO from ClinVar PMID:22010916
- Adamts13 (ADAM metallopeptidase with thrombospondin type 1 motif 13): ISO from ClinVar PMID:21676167
- Ank1 (ankyrin 1, erythroid): ISO from ClinVar PMID:25741868
- Asah1 (N-acylsphingosine amidohydrolase 1): ISO from ClinVar PMID:25741868
- Aspg (asparaginase): ISO from CTD PMID:2187653
- Atp1a3 (ATPase, Na+/K+ transporting, alpha 3 polypeptide): ISO from ClinVar PMID:22842232
- Braf (B-Raf proto-oncogene, serine/threonine kinase): ISO from ClinVar PMID:16523510
- Cbr1 (carbonyl reductase 1): ISO PMID:12399253
- Cck (cholecystokinin): ISO from CTD PMID:27565679
- Ccl5 (C-C motif chemokine ligand 5): ISO PMID:15066130
- Ccn2 (cellular communication network factor 2): ISO PMID:19582783
- Ccr5 (C-C motif chemokine receptor 5): IDA PMID:23999490; ISO PMID:15066130
- Cdc42 (cell division cycle 42): ISO from ClinVar PMID:25741868
- Cnr1 (cannabinoid receptor 1): ISO PMID:19681872
- Crh (corticotropin releasing hormone): ISO from CTD PMID:11852909
- Csf3 (colony stimulating factor 3 (granulocyte)): ISO from CTD PMID:9740541
- Cxcl15 (C-X-C motif chemokine ligand 15): ISO from CTD PMID:11852909
- Dld (dihydrolipoamide dehydrogenase): ISO from ClinVar PMID:11186938
- Drd1 (dopamine receptor D1): ISO PMID:19582783
- Epha3 (Eph receptor A3): ISO PMID:15671251
- Ephx1 (epoxide hydrolase 1, microsomal): ISO from CTD PMID:31422080
- Ezh1 (enhancer of zeste 1 polycomb repressive complex 2 subunit): ISO from ClinVar PMID:25741868
- Fra10ac1 (FRA10A associated CGG repeat 1): ISO from ClinVar PMID:25741868
- Fshb (follicle stimulating hormone beta): ISO from CTD PMID:6350720
- G6pdx (glucose-6-phosphate dehydrogenase X-linked): ISO PMID:24934404
- Gnas (GNAS complex locus): ISO from ClinVar PMID:25741868
- Gstt1 (glutathione S-transferase, theta 1): treatment, ISO PMID:20303013
- Hmgb1 (high mobility group box 1): ISO from CTD PMID:19265175
- Hmgcs2 (3-hydroxy-3-methylglutaryl-Coenzyme A synthase 2): ISO from ClinVar PMID:25741868
- Hmox1 (heme oxygenase 1): ISO PMID:12834255
- Hnf1a (HNF1 homeobox A): ISO from ClinVar PMID:25741868
- Hpgd (hydroxyprostaglandin dehydrogenase 15 (NAD)): ISO PMID:12399253
- Hsf1 (heat shock factor 1): ISO PMID:22427437
- Hspb1 (heat shock protein family B (small) member 1): ISO PMID:12834255
- Htr1a (5-hydroxytryptamine (serotonin) receptor 1A): ISO from CTD PMID:21990073
- Htr2a (5-hydroxytryptamine (serotonin) receptor 2A): ISO from CTD PMID:19879056
- Ifna2 (interferon alpha 2): ISO from CTD PMID:8026229
- Ifng (interferon gamma): ISO from CTD PMID:18282668
- Ikbkg (inhibitor of kappaB kinase gamma): ISO from ClinVar PMID:25741868
- Il1a (interleukin 1 alpha): ISO from CTD PMID:15384034
- Il1b (interleukin 1 beta): ISO from CTD PMID:11852909; ISO PMID:16455768
- Il1rn (interleukin 1 receptor antagonist): ISO from CTD PMID:16096327; ISO PMID:16455768
- Il2 (interleukin 2): ISO from CTD PMID:8635092
- Il21r (interleukin 21 receptor): ISO from ClinVar PMID:22235133
- Il2rg (interleukin 2 receptor, gamma chain): ISO from ClinVar PMID:10794430
- Il6 (interleukin 6): ISO from CTD PMID:11852909; ISO PMID:22042912
- Il6ra (interleukin 6 receptor, alpha): EXP from CTD PMID:25429137
- Kcnd3 (potassium voltage-gated channel, Shal-related family, member 3): ISO from ClinVar PMID:25741868
- Lpl (lipoprotein lipase): ISO from ClinVar PMID:23357145
- Lrp2 (low density lipoprotein receptor-related protein 2): ISO from ClinVar PMID:24406863
- Mbtps2 (membrane-bound transcription factor peptidase, site 2): ISO from ClinVar PMID:28492532
- Mefv (Mediterranean fever): ISO from ClinVar PMID:10090880
- Mvk (mevalonate kinase): ISO from CTD PMID:10369261; ISO from ClinVar PMID:10369261
- Nod2 (nucleotide-binding oligomerization domain containing 2): ISO from ClinVar PMID:11385576
- Nos1 (nitric oxide synthase 1, neuronal): ISO from CTD PMID:9495865
- Pign (phosphatidylinositol glycan anchor biosynthesis, class N): ISO from ClinVar PMID:25741868
- Pla2g4a (phospholipase A2, group IVA (cytosolic, calcium-dependent)): ISO PMID:16933973
- Pomc (pro-opiomelanocortin-alpha): ISO from CTD PMID:6350720
- Prkcd (protein kinase C, delta): ISO from CTD PMID:31422080
- Prl (prolactin): ISO from CTD PMID:6350720
- Ptger3 (prostaglandin E receptor 3 (subtype EP3)): IMP PMID:9751056
- Ptges (prostaglandin E synthase): ISO from CTD PMID:25164664
- Ptgs2 (prostaglandin-endoperoxide synthase 2): ISO PMID:21741371; ISO from CTD PMID:25164664
- Rab27a (RAB27A, member RAS oncogene family): ISO from ClinVar PMID:10835631
- Raf1 (Raf1 proto-oncogene, serine/threonine kinase): ISO from ClinVar PMID:17603482
- Runx1 (runt related transcription factor 1): ISO from ClinVar PMID:30990344
- Sdhaf1 (succinate dehydrogenase complex assembly factor 1): ISO from ClinVar PMID:25741868
- Serpine1 (serine (or cysteine) peptidase inhibitor, clade E, member 1): susceptibility, ISO PMID:23052617
- Slc25a46 (solute carrier family 25, member 46): ISO from ClinVar PMID:25741868
- Sod2 (superoxide dismutase 2, mitochondrial): ISO from CTD PMID:11165872
- Star (steroidogenic acute regulatory protein): ISO PMID:20389168
- Stat3 (signal transducer and activator of transcription 3): ISO from CTD PMID:25429137
- Tlr2 (toll-like receptor 2): IMP PMID:22042912
- Tlr3 (toll-like receptor 3): ISO from CTD PMID:28726298
- Tlr4 (toll-like receptor 4): treatment, ISO PMID:25576404
- Tnf (tumor necrosis factor): ISO from CTD PMID:10379864
- Tnfrsf13b (tumor necrosis factor receptor superfamily, member 13b): ISO from ClinVar PMID:16007086
- Tnfrsf1a (tumor necrosis factor receptor superfamily, member 1a): ISO PMID:10902757; ISO from CTD PMID:11175303 | susceptibility, ISO PMID:10902757
- Tph2 (tryptophan hydroxylase 2): ISO from CTD PMID:20722968
- Uba1 (ubiquitin-like modifier activating enzyme 1): ISO from ClinVar PMID:25741868
- Umod (uromodulin): ISO from ClinVar PMID:25741868
- Unc13d (unc-13 homolog D): ISO from ClinVar PMID:14622600
- Vim (vimentin): ISO PMID:12834255

Genes annotated directly: ISO from ClinVar (4):
- Htr2c (5-hydroxytryptamine (serotonin) receptor 2C)
- Kmt2a (lysine (K)-specific methyltransferase 2A)
- Lyst (lysosomal trafficking regulator)
- Nlrp3 (NLR family, pyrin domain containing 3)

Further genes annotated to more specific terms (124):
Trnt1, Psmb10, Sting1, Mme, Thbd, Slc7a7, Rela, Icam1, Col9a3, Nlrc4, Sharpin, Cyp3a11, Cd27, Crlf1, Jak1, Psmb8, Il18, Ctla4, Cfb, Pstpip1, Vegfa, Il6st, Tbk1, Irf8, Ccr1,
Klhl7, H2-Q4, Slc11a1, Fas, Lyn, Dock11, Stx11, Pomp, Il17a, Elane, Il36rn, H2-M2, Cdk6, Erap1, Ccl2, Plcg1, Trpa1, Plcg2, Stxbp3, Egfr, Cebpe, Nlrp12, Crp, Stxbp2, Clcf1,
Fasl, Slc6a5, Apoa1, Ptpn22, Sod1, Inf2, Apob, Fcgr4, H2-Ab1, Nat2, Pon1, Cpb2, Otulin, Sgsh, Tlr8, Proz, Ripk1, Nlrp1a, Tnfaip3, Edn1, Cd40lg, Cyp1a1, Il10, Lpin2, Itgb2,
Mir155, Il18r1, Xiap, Sh2d1a, Stat4, Vwf, Hmgcr, H2-Eb1, Abcb1a, Ahr, H2-M5, Mmab, Itga2, Pik3cg, Rapgefl1, Nfkbia, Tgfb1, Ace, Elf4, Has2, Il4, Mmp2, Rnf31, Psmb4, Fut2,
Card14, Igf1, Socs1, Psmg2, Dhcr7, Itk, Mthfr, Il23r, Ap3b1, Itgal, Adipoq, Psmb9, Psma3, Hck, Mbl2, Nos3, Cat, Vdr, Smchd1, Itgam, F2, Dnase2a, Mmp9, Prf1
